# Hereditary Nonpolyposis Colorectal Neoplasms

Organism: Homo sapiens
Source: DisGeNET, curated associations
Class: Neoplastic Process

Associated genes (26):
- MSH2 (mutS homolog 2): score 0.90; CLINGEN, CTD; 9 papers
- MLH1 (mutL homolog 1): score 0.70; CTD; 5 papers
- MSH6 (mutS homolog 6): score 0.64; CLINGEN, CTD; 13 papers
- PMS2 (PMS1 homolog 2, mismatch repair system component): score 0.64; CLINGEN, CTD; 12 papers
- MLH3 (mutL homolog 3): score 0.50; CLINGEN, CTD; 7 papers
- EPCAM (epithelial cell adhesion molecule): score 0.41; CTD; 1 papers
- TGFBR2 (transforming growth factor beta receptor 2): score 0.32; CTD; 1 papers
- EXO1 (exonuclease 1): score 0.31; CLINGEN; 6 papers
- APC (APC regulator of Wnt signaling pathway): score 0.30; CTD; 1 papers
- ATM (ATM serine/threonine kinase): score 0.30; CLINGEN; 6 papers
- BARD1 (BRCA1 associated RING domain 1): score 0.30; CLINGEN; 4 papers
- CD44 (CD44 molecule (IN blood group)): score 0.30; CTD; 1 papers
- CDH1 (cadherin 1): score 0.30; CLINGEN; 6 papers
- CDKN1B (cyclin dependent kinase inhibitor 1B): score 0.30; CLINGEN; 8 papers
- CTNNA1 (catenin alpha 1): score 0.30; CLINGEN; 0 papers
- EPHX1 (epoxide hydrolase 1): score 0.30; CLINGEN; 3 papers
- MSH3 (mutS homolog 3): score 0.30; CLINGEN; 6 papers
- PTPRJ (protein tyrosine phosphatase receptor type J): score 0.30; CLINGEN; 1 papers
- RPS20 (ribosomal protein S20): score 0.30; CLINGEN; 2 papers
- SMARCA4 (SWI/SNF related BAF chromatin remodeling complex subunit ATPase 4): score 0.30; CLINGEN; 2 papers
- XRCC4 (X-ray repair cross complementing 4): score 0.30; CLINGEN; 1 papers
- CHEK2 (checkpoint kinase 2): score 0.30; CLINGEN; 12 papers
- FAN1 (FANCD2 and FANCI associated nuclease 1): score 0.30; CLINGEN; 4 papers
- SEMA4A (semaphorin 4A): score 0.30; CLINGEN; 2 papers
- NFKBIZ (NFKB inhibitor zeta): score 0.30; CLINGEN; 1 papers
- PALB2 (partner and localizer of BRCA2): score 0.30; CLINGEN; 7 papers

UMLS: C0009405
